Organism: Danio rerio
Source: Alliance of Genome Resources disease annotations
Evidence codes: IEA electronic annotation

Associated genes (2):
- lifra (LIF receptor subunit alpha a): implicated via orthology, IEA based on OSMR (Hsa)
- osmr (oncostatin M receptor): implicated via orthology, IEA based on OSMR (Hsa)

Disease: primary localized cutaneous amyloidosis 1
A primary cutaneous amyloidosis that has material basis in heterozygous mutation in the gene encoding oncostatin M receptor-beta (OSMR) on chromosome 5p13.
Identifier: DOID:0080930
Synonyms: familial primary localized cutaneous amyloidosis-1; OSMR-RELATED CONDITION; PCA1; PLCA1; primary cutaneous amyloidosis 1
Parent terms: is a primary cutaneous amyloidosis
